Organism: Homo sapiens
Source: Harmonizome dataset DGIdb Drug Targets 2026
Set type: drug
Association: protein-drug associations by data aggregation and curation
Measurement: association by data aggregation

Genes (10):
- SCN5A (sodium voltage-gated channel alpha subunit 5)
- SCN7A (sodium voltage-gated channel alpha subunit 7)
- SCN11A (sodium voltage-gated channel alpha subunit 11)
- SCN3A (sodium voltage-gated channel alpha subunit 3)
- SCN2A (sodium voltage-gated channel alpha subunit 2)
- SCN4A (sodium voltage-gated channel alpha subunit 4)
- SCN8A (sodium voltage-gated channel alpha subunit 8)
- SCN1A (sodium voltage-gated channel alpha subunit 1)
- SCN10A (sodium voltage-gated channel alpha subunit 10)
- SCN9A (sodium voltage-gated channel alpha subunit 9)

Gene list: ETHOTOIN
Link: https://dgidb.org/results?searchType=drug&searchTerms=ETHOTOIN
